Organism: Canis lupus familiaris
Source: Gene Ontology annotations
Aspect: biological process
Evidence codes: IBA biological aspect of ancestor; IEA electronic annotation

Genes annotated directly (2):
- MVB12A (multivesicular body subunit 12A): involved in, IEA
- MVB12B (multivesicular body subunit 12B): involved in, IBA; IEA

GO term: virus maturation
The refolding and structural rearrangements of virion parts to transition from the intermediate virion to the more mature virion. Maturation usually involves proteolysis events and changes in the folding of the virion proteins. Can occur inside the host cell or after release.
Identifier: GO:0019075
Synonyms: viral maturation
Parent terms: is a viral process; part of viral life cycle
